Organism: Homo sapiens
Source: Human Protein Atlas

Genes (412):
- SRPK3: (cell type enhanced, 16.9 nCPM)
- SLC33A2: (cell type enhanced, 54.0 nCPM)
- IRS1: (cell type enhanced, 120.0 nCPM)
- SMARCD3: (cell type enhanced, 159.6 nCPM)
- KCNJ2: (cell type enhanced, 44.8 nCPM)
- TRIB3: (cell type enhanced, 33.0 nCPM)
- SOCS1: (cell type enhanced, 91.1 nCPM)
- GFUS: (cell type enhanced, 184.3 nCPM)
- NAAA (N-acylethanolamine acid amidase): (cell type enhanced, 322.2 nCPM)
- SH3BP4: (cell type enhanced, 295.4 nCPM)
- OR6C2: (cell type enhanced, 1.7 nCPM)
- DIRAS2: (cell type enhanced, 30.4 nCPM)
- PSMB8: (cell type enhanced, 74.8 nCPM)
- SOX10: (group enriched, 86.8 nCPM)
- TM7SF2: (cell type enhanced, 264.6 nCPM)
- FHOD1: (cell type enhanced, 66.4 nCPM)
- CTBS: (cell type enhanced, 69.2 nCPM)
- HMGCS1 (3-hydroxy-3-methylglutaryl-CoA synthase 1): (cell type enhanced, 390.4 nCPM)
- LPL: (group enriched, 1529.1 nCPM)
- ZBTB7B (zinc finger and BTB domain containing 7B): (cell type enhanced, 86.6 nCPM)
- XAB2: (cell type enhanced, 186.4 nCPM)
- PLIN3 (perilipin 3): (cell type enhanced, 714.7 nCPM)
- LRIF1: (cell type enhanced, 150.4 nCPM)
- CBS: (group enriched, 4.3 nCPM)
- KCNS3 (potassium voltage-gated channel modifier subfamily S member 3): (cell type enhanced, 50.3 nCPM)
- POU5F1B: (cell type enhanced, 1.7 nCPM)
- TMSB10 (thymosin beta 10): (cell type enhanced, 8296.1 nCPM)
- CYP27B1: (cell type enhanced, 17.4 nCPM)
- COASY: (cell type enhanced, 104.8 nCPM)
- SHISA8: (group enriched, 276.8 nCPM)
- LAP3: (cell type enhanced, 219.4 nCPM)
- TRIM46: (cell type enhanced, 20.6 nCPM)
- MUC4 (mucin 4, cell surface associated): (cell type enhanced, 4.9 nCPM)
- LALBA: (cell type enriched, 483428.6 nCPM)
- MGST2: (cell type enhanced, 490.9 nCPM)
- DHRS7: (cell type enhanced, 357.8 nCPM)
- CSN2: (cell type enriched, 333043.0 nCPM)
- KCNN4: (cell type enhanced, 306.6 nCPM)
- MFGE8: (cell type enhanced, 2432.2 nCPM)
- C2orf80: (cell type enhanced, 10.3 nCPM)
- SELENOM: (cell type enhanced, 997.7 nCPM)
- GALE: (cell type enhanced, 195.6 nCPM)
- MATN3: (cell type enhanced, 16.5 nCPM)
- EIF3B: (cell type enhanced, 241.9 nCPM)
- ACAT2: (cell type enhanced, 235.5 nCPM)
- HSPA8: (cell type enhanced, 1372.1 nCPM)
- HLA-DMA: (cell type enhanced, 144.0 nCPM)
- OLAH: (cell type enhanced, 1784.9 nCPM)
- GREM2: (cell type enhanced, 564.8 nCPM)
- PCP4L1: (cell type enhanced, 37.7 nCPM)
- ARSA: (cell type enhanced, 85.3 nCPM)
- CH25H: (cell type enhanced, 97.3 nCPM)
- IQCC: (cell type enhanced, 17.6 nCPM)
- ENSG00000285245: (cell type enhanced, 4.7 nCPM)
- CANT1: (cell type enhanced, 248.7 nCPM)
- ADM2: (cell type enhanced, 5.3 nCPM)
- IFI16: (cell type enhanced, 601.2 nCPM)
- PCSK6: (cell type enhanced, 252.4 nCPM)
- SLC35H1: (cell type enhanced, 144.2 nCPM)
- ARTN: (cell type enhanced, 15.2 nCPM)
- KHDRBS3: (cell type enhanced, 365.9 nCPM)
- IRX5: (cell type enhanced, 90.2 nCPM)
- BST2: (cell type enhanced, 260.9 nCPM)
- DNAJB2: (cell type enhanced, 252.2 nCPM)
- AKR7A2 (aldo-keto reductase family 7 member A2): (cell type enhanced, 293.5 nCPM)
- CLDN8 (claudin 8): (cell type enhanced, 89.6 nCPM)
- DAB2: (cell type enhanced, 199.5 nCPM)
- C1orf210: (cell type enhanced, 92.1 nCPM)
- MOGAT1: (group enriched, 241.3 nCPM)
- TIGD2: (cell type enhanced, 18.9 nCPM)
- FAM241A: (cell type enhanced, 237.0 nCPM)
- LYNX1: (cell type enhanced, 5.6 nCPM)
- HSD17B2: (cell type enhanced, 432.3 nCPM)
- SLC30A2: (cell type enhanced, 103.5 nCPM)
- SCP2: (cell type enhanced, 764.6 nCPM)
- MPV17L: (cell type enhanced, 1.5 nCPM)
- CD180: (cell type enhanced, 57.6 nCPM)
- MCEE: (cell type enhanced, 181.2 nCPM)
- AKT1: (cell type enhanced, 152.8 nCPM)
- INSC: (cell type enhanced, 11.1 nCPM)
- CD36: (cell type enhanced, 2901.1 nCPM)
- B3GNT9: (cell type enhanced, 17.3 nCPM)
- PPM1K: (cell type enhanced, 275.1 nCPM)
- RAB18: (cell type enhanced, 654.1 nCPM)
- GSS: (cell type enhanced, 151.7 nCPM)
- TMEM171: (cell type enhanced, 103.1 nCPM)
- HOXA5: (cell type enhanced, 1.5 nCPM)
- CNTFR: (cell type enhanced, 150.2 nCPM)
- SP6: (cell type enhanced, 25.3 nCPM)
- NOXO1: (cell type enhanced, 53.6 nCPM)
- GLOD5: (cell type enhanced, 73.5 nCPM)
- P2RX2: (cell type enhanced, 17.8 nCPM)
- TDRKH: (cell type enhanced, 46.9 nCPM)
- KRT80: (cell type enhanced, 55.3 nCPM)
- JMJD4: (cell type enhanced, 53.3 nCPM)
- PDZK1IP1: (cell type enhanced, 532.2 nCPM)
- SLC46A3: (cell type enhanced, 89.1 nCPM)
- RECK: (cell type enhanced, 123.0 nCPM)
- RRAS: (cell type enhanced, 138.6 nCPM)
- NSDHL: (cell type enhanced, 70.7 nCPM)
- RASL10B: (cell type enhanced, 24.2 nCPM)
- MTHFD2L: (cell type enhanced, 634.8 nCPM)
- CISH: (cell type enhanced, 79.3 nCPM)
- YIPF4: (cell type enhanced, 312.6 nCPM)
- LYZ: (cell type enhanced, 12440.3 nCPM)
- MCUR1: (cell type enhanced, 238.5 nCPM)
- RET: (cell type enhanced, 62.8 nCPM)
- MVD: (cell type enhanced, 140.8 nCPM)
- TMEM74B: (cell type enhanced, 11.6 nCPM)
- EVA1B: (cell type enhanced, 204.2 nCPM)
- SLC3A2: (cell type enhanced, 400.9 nCPM)
- SEC14L1: (cell type enhanced, 799.4 nCPM)
- OGFRL1: (cell type enhanced, 227.5 nCPM)
- H2BC15: (cell type enhanced, 52.9 nCPM)
- NLRP8: (cell type enhanced, 2.1 nCPM)
- ALDH1L1 (aldehyde dehydrogenase 1 family member L1): (cell type enhanced, 199.5 nCPM)
- SNAI1: (cell type enhanced, 61.1 nCPM)
- GMPPB: (cell type enhanced, 142.5 nCPM)
- PGM1: (cell type enhanced, 250.0 nCPM)
- FDPS: (cell type enhanced, 497.3 nCPM)
- ATL1 (atlastin GTPase 1): (cell type enhanced, 152.3 nCPM)
- CD81: (cell type enhanced, 1123.5 nCPM)
- CHRNA6: (cell type enhanced, 5.4 nCPM)
- CIDEA: (cell type enriched, 3480.9 nCPM)
- IRX1: (cell type enhanced, 231.2 nCPM)
- TJP3: (cell type enhanced, 146.5 nCPM)
- MESP1: (cell type enhanced, 65.3 nCPM)
- NUPR1: (cell type enhanced, 50.8 nCPM)
- ADCY3: (cell type enhanced, 277.4 nCPM)
- NOSTRIN: (cell type enhanced, 129.6 nCPM)
- DCXR: (cell type enhanced, 1053.9 nCPM)
- TMPRSS3: (cell type enhanced, 37.3 nCPM)
- ENSG00000267748: (cell type enhanced, 16.1 nCPM)
- FBXL6 (F-box and leucine rich repeat protein 6): (cell type enhanced, 22.3 nCPM)
- IDI1: (cell type enhanced, 795.5 nCPM)
- GPRC5B: (cell type enhanced, 137.6 nCPM)
- ATP2C2: (cell type enhanced, 411.4 nCPM)
- H3C6: (cell type enhanced, 10.5 nCPM)
- TMC6: (cell type enhanced, 97.5 nCPM)
- SLC34A2: (cell type enhanced, 291.0 nCPM)
- ELF5: (cell type enriched, 1231.3 nCPM)
- ABCD4: (cell type enhanced, 112.0 nCPM)
- MDGA2: (cell type enhanced, 951.9 nCPM)
- IFT20: (cell type enhanced, 212.5 nCPM)
- VIPR1: (cell type enhanced, 58.3 nCPM)
- CMTM6: (cell type enhanced, 1034.4 nCPM)
- BTN1A1: (cell type enriched, 1363.3 nCPM)
- FCN2: (group enriched, 50.6 nCPM)
- ABCG2: (group enriched, 316.5 nCPM)
- ODAM: (cell type enhanced, 101.6 nCPM)
- PTP4A1: (cell type enhanced, 28.1 nCPM)
- CDC7: (cell type enriched, 298.9 nCPM)
- FAM3B: (cell type enhanced, 264.2 nCPM)
- SIPA1: (cell type enhanced, 81.0 nCPM)
- ARC: (cell type enhanced, 98.6 nCPM)
- PCDHB4: (cell type enhanced, 16.9 nCPM)
- THRSP: (group enriched, 133.7 nCPM)
- GCHFR: (cell type enhanced, 255.8 nCPM)
- ARHGAP18: (cell type enhanced, 799.4 nCPM)
- C1QTNF1: (cell type enhanced, 114.8 nCPM)
- SLC36A1: (cell type enhanced, 112.5 nCPM)
- GMPPA: (cell type enhanced, 67.7 nCPM)
- PKN3: (cell type enhanced, 148.7 nCPM)
- TIMP4: (cell type enhanced, 101.5 nCPM)
- S100A1: (cell type enhanced, 1751.0 nCPM)
- CES3 (carboxylesterase 3): (cell type enhanced, 86.6 nCPM)
- SACK1F: (cell type enhanced, 71.3 nCPM)
- SLC49A3: (cell type enhanced, 39.6 nCPM)
- SLC39A8: (cell type enhanced, 340.2 nCPM)
- CAMSAP3: (cell type enhanced, 84.0 nCPM)
- DUS1L: (cell type enhanced, 155.1 nCPM)
- NHERF2: (cell type enhanced, 199.5 nCPM)
- C20orf202: (cell type enhanced, 2.4 nCPM)
- MVK: (cell type enhanced, 74.8 nCPM)
- CYP27C1: (cell type enhanced, 34.1 nCPM)
- SREBF1: (cell type enhanced, 220.9 nCPM)
- DDIT4: (cell type enhanced, 800.6 nCPM)
- KCNJ8: (cell type enhanced, 65.6 nCPM)
- SLC35A2: (cell type enhanced, 123.2 nCPM)
- COPZ2: (cell type enhanced, 48.8 nCPM)
- BATF3: (cell type enhanced, 15.6 nCPM)
- PLIN2: (cell type enhanced, 2322.0 nCPM)
- RHBDF1: (cell type enhanced, 38.4 nCPM)
- MTA1: (cell type enhanced, 242.7 nCPM)
- ZNF334: (cell type enhanced, 65.3 nCPM)
- NKX3-2 (NK3 homeobox 2): (cell type enriched, 11.6 nCPM)
- SRSF7: (cell type enhanced, 935.2 nCPM)
- SLC25A29 (solute carrier family 25 member 29): (cell type enhanced, 192.4 nCPM)
- NPDC1: (cell type enhanced, 84.0 nCPM)
- IL33: (cell type enhanced, 91.7 nCPM)
- EXTL1: (group enriched, 95.3 nCPM)
- CYTIP: (cell type enhanced, 657.5 nCPM)
- CMTM8: (cell type enhanced, 383.9 nCPM)
- THEM6: (cell type enhanced, 75.9 nCPM)
- AADAT: (cell type enhanced, 41.1 nCPM)
- DNAJC12: (cell type enhanced, 305.7 nCPM)
- ARG2: (cell type enhanced, 357.4 nCPM)
- MPV17L2 (MPV17 mitochondrial inner membrane protein like 2): (cell type enhanced, 44.3 nCPM)
- APIP: (cell type enhanced, 446.3 nCPM)
- OR5BS1: (cell type enriched, 3.9 nCPM)
- ACACB: (cell type enhanced, 983.0 nCPM)
- STAT5A: (cell type enhanced, 212.5 nCPM)
- PRPS2: (cell type enhanced, 286.2 nCPM)
- EFHD1: (cell type enhanced, 304.7 nCPM)
- SPINK8: (cell type enhanced, 46.7 nCPM)
- SLFN11: (cell type enhanced, 75.4 nCPM)
- STAC: (cell type enhanced, 101.3 nCPM)
- TMEM125: (cell type enhanced, 94.1 nCPM)
- IRX3: (cell type enhanced, 279.6 nCPM)
- PYCR1: (cell type enhanced, 229.2 nCPM)
- CRACR2B: (cell type enhanced, 240.6 nCPM)
- TMEM236: (cell type enhanced, 114.2 nCPM)
- CD300LD: (cell type enhanced, 2.6 nCPM)
- CXCL2: (cell type enhanced, 2403.0 nCPM)
- MMAB: (cell type enhanced, 202.3 nCPM)
- PLPP2: (cell type enhanced, 209.5 nCPM)
- GPAT4: (cell type enhanced, 385.0 nCPM)
- ARHGAP45: (cell type enhanced, 83.3 nCPM)
- LPO: (cell type enhanced, 289.2 nCPM)
- ALDH9A1: (cell type enhanced, 298.0 nCPM)
- ANO8: (cell type enhanced, 43.5 nCPM)
- SELENBP1: (cell type enhanced, 233.5 nCPM)
- VDR: (cell type enhanced, 328.9 nCPM)
- SLC37A1: (cell type enhanced, 682.2 nCPM)
- AKR1A1 (aldo-keto reductase family 1 member A1): (cell type enhanced, 608.5 nCPM)
- DUSP4: (cell type enhanced, 197.5 nCPM)
- CSN3: (cell type enriched, 25926.0 nCPM)
- ZNF107: (cell type enhanced, 94.7 nCPM)
- H4C8: (cell type enhanced, 97.3 nCPM)
- ZNF37A: (cell type enhanced, 2.4 nCPM)
- SLC38A3: (cell type enhanced, 23.1 nCPM)
- SOSTDC1: (cell type enhanced, 1.9 nCPM)
- KCNK6 (potassium two pore domain channel subfamily K member 6): (cell type enhanced, 250.5 nCPM)
- OSMR: (cell type enhanced, 344.5 nCPM)
- AP1M2: (cell type enhanced, 125.5 nCPM)
- POU3F1: (cell type enhanced, 24.0 nCPM)
- CSN1S1: (cell type enriched, 90951.8 nCPM)
- FOLR1: (cell type enhanced, 1703.5 nCPM)
- FAM240A: (cell type enriched, 24.6 nCPM)
- SRMS: (cell type enhanced, 12.2 nCPM)
- SSH3: (cell type enhanced, 97.3 nCPM)
- SPSB2: (cell type enhanced, 42.2 nCPM)
- AFMID: (cell type enhanced, 151.3 nCPM)
- B4GALT1: (cell type enhanced, 1650.3 nCPM)
- XDH: (cell type enriched, 7985.9 nCPM)
- CCDC163: (cell type enhanced, 9.0 nCPM)
- NUDT8: (cell type enhanced, 117.8 nCPM)
- TBC1D8: (cell type enhanced, 1029.2 nCPM)
- SNPH: (cell type enhanced, 11.8 nCPM)
- MPHOSPH6: (cell type enhanced, 186.0 nCPM)
- HRH2: (cell type enhanced, 61.5 nCPM)
- ELOVL1: (cell type enhanced, 316.0 nCPM)
- HSD17B7: (cell type enhanced, 86.8 nCPM)
- EFS: (cell type enhanced, 35.4 nCPM)
- ARHGEF9 (Cdc42 guanine nucleotide exchange factor 9): (cell type enhanced, 233.3 nCPM)
- NPFFR2: (cell type enriched, 379.6 nCPM)
- ARRDC1: (cell type enhanced, 50.1 nCPM)
- NTRK2: (cell type enhanced, 558.5 nCPM)
- C12orf42: (cell type enhanced, 120.2 nCPM)
- IL20RA: (cell type enhanced, 81.2 nCPM)
- CREB3L1: (cell type enhanced, 606.7 nCPM)
- TGFBR3: (cell type enhanced, 826.4 nCPM)
- JUN: (cell type enhanced, 3947.7 nCPM)
- ITM2A: (cell type enhanced, 102.8 nCPM)
- GIPC1: (cell type enhanced, 359.1 nCPM)
- SLC41A1: (cell type enhanced, 91.0 nCPM)
- EPHA7: (cell type enhanced, 82.9 nCPM)
- TST: (cell type enhanced, 190.9 nCPM)
- RECQL4: (cell type enhanced, 18.4 nCPM)
- GADD45B: (cell type enhanced, 1200.9 nCPM)
- ACOT1: (cell type enhanced, 36.6 nCPM)
- KRTCAP3: (cell type enhanced, 217.3 nCPM)
- VRTN: (cell type enhanced, 3.4 nCPM)
- RASSF6: (cell type enhanced, 249.6 nCPM)
- PRSS8: (cell type enhanced, 223.0 nCPM)
- GATD3 (glutamine amidotransferase class 1 domain containing 3): (cell type enhanced, 36.4 nCPM)
- SPTSSA: (group enriched, 7.5 nCPM)
- SERTAD1: (cell type enhanced, 298.7 nCPM)
- BHLHA15: (cell type enhanced, 43.7 nCPM)
- PNP: (cell type enhanced, 262.7 nCPM)
- ACSS2: (cell type enhanced, 357.2 nCPM)
- KCTD14: (cell type enhanced, 50.4 nCPM)
- MAFB: (cell type enhanced, 312.0 nCPM)
- BRINP1: (cell type enhanced, 654.7 nCPM)
- CYB5A: (cell type enhanced, 1374.0 nCPM)
- PYROXD2: (cell type enhanced, 38.3 nCPM)
- UGP2: (cell type enriched, 3606.5 nCPM)
- TMDD1: (cell type enhanced, 6.8 nCPM)
- FABP3: (cell type enriched, 6817.2 nCPM)
- CD101: (cell type enhanced, 14.3 nCPM)
- GLIPR2: (cell type enhanced, 341.9 nCPM)
- EIF4EBP1: (cell type enhanced, 249.4 nCPM)
- SMIM1: (cell type enhanced, 74.4 nCPM)
- GTF3C5: (cell type enhanced, 104.5 nCPM)
- CITED2: (cell type enhanced, 874.1 nCPM)
- ENTPD3: (cell type enhanced, 93.2 nCPM)
- TNFRSF11B: (cell type enriched, 1608.8 nCPM)
- RADIL (Rap associating with DIL domain): (cell type enhanced, 80.1 nCPM)
- RORC: (cell type enhanced, 110.5 nCPM)
- LDHD: (cell type enhanced, 50.6 nCPM)
- H4C2: (cell type enhanced, 14.4 nCPM)
- DNAJA4 (DnaJ heat shock protein family (Hsp40) member A4): (cell type enhanced, 259.9 nCPM)
- PPP1R16A: (cell type enhanced, 263.1 nCPM)
- ZNF296: (cell type enhanced, 47.1 nCPM)
- XKR8: (cell type enhanced, 22.5 nCPM)
- OAT: (cell type enhanced, 381.4 nCPM)
- TMEM92 (transmembrane protein 92): (cell type enhanced, 115.7 nCPM)
- GJB1: (cell type enhanced, 43.7 nCPM)
- GLYATL2: (cell type enhanced, 20.3 nCPM)
- TEX14: (cell type enhanced, 443.5 nCPM)
- SLFN13: (cell type enhanced, 141.6 nCPM)
- GPR146 (G protein-coupled receptor 146): (cell type enhanced, 63.2 nCPM)
- HMCN1 (hemicentin 1): (cell type enhanced, 132.6 nCPM)
- FTH1: (cell type enhanced, 27164.6 nCPM)
- CA6 (carbonic anhydrase 6): (cell type enhanced, 758.0 nCPM)
- TMEM182: (cell type enhanced, 140.3 nCPM)
- TNS2: (cell type enhanced, 121.5 nCPM)
- DBNDD1: (cell type enhanced, 23.4 nCPM)
- TSPAN12: (cell type enhanced, 173.7 nCPM)
- SLC25A37: (cell type enhanced, 801.3 nCPM)
- TCF23: (cell type enhanced, 3.9 nCPM)
- AGPS: (cell type enhanced, 285.6 nCPM)
- H2AX: (cell type enhanced, 199.9 nCPM)
- NANOS1: (cell type enhanced, 18.4 nCPM)
- XBP1: (cell type enhanced, 926.4 nCPM)
- FAM234B: (cell type enhanced, 53.1 nCPM)
- GDF5 (growth differentiation factor 5): (cell type enhanced, 3.0 nCPM)
- MAGIX: (cell type enhanced, 128.6 nCPM)
- RGCC: (cell type enhanced, 544.0 nCPM)
- FKBP4: (cell type enhanced, 260.5 nCPM)
- HEBP1: (cell type enhanced, 186.8 nCPM)
- STEAP3: (cell type enhanced, 48.0 nCPM)
- SLC9A4: (cell type enhanced, 31.1 nCPM)
- BSPRY: (cell type enhanced, 174.4 nCPM)
- DHCR7: (cell type enhanced, 69.2 nCPM)
- CALB2: (cell type enhanced, 24.2 nCPM)
- FBP1: (cell type enhanced, 266.9 nCPM)
- IL19: (cell type enhanced, 29.8 nCPM)
- DAP: (cell type enhanced, 499.8 nCPM)
- RAPGEF2: (cell type enhanced, 943.8 nCPM)
- GPT: (cell type enhanced, 164.1 nCPM)
- ANGPTL4: (cell type enhanced, 723.3 nCPM)
- CES4A: (cell type enhanced, 617.2 nCPM)
- MRC1: (cell type enhanced, 1705.9 nCPM)
- BATF2: (cell type enhanced, 12.9 nCPM)
- CD163L1 (CD163 molecule like 1): (cell type enhanced, 83.3 nCPM)
- PACSIN3: (cell type enhanced, 64.1 nCPM)
- CD24: (cell type enhanced, 3586.9 nCPM)
- SOX9: (cell type enhanced, 225.4 nCPM)
- SYNE4: (cell type enhanced, 48.9 nCPM)
- PANK3: (cell type enhanced, 202.0 nCPM)
- LARGE2: (group enriched, 289.7 nCPM)
- CHADL: (cell type enhanced, 40.5 nCPM)
- ALDH1A3: (cell type enhanced, 208.9 nCPM)
- GPX8: (cell type enhanced, 53.4 nCPM)
- NDST1: (cell type enhanced, 110.6 nCPM)
- DNAJB6: (cell type enhanced, 1094.4 nCPM)
- SMPDL3B: (cell type enhanced, 103.3 nCPM)
- MUC1: (cell type enhanced, 217.7 nCPM)
- GPAT2: (cell type enriched, 595.8 nCPM)
- ALKAL1: (cell type enhanced, 12.6 nCPM)
- LTF: (cell type enhanced, 12229.9 nCPM)
- CHODL: (cell type enhanced, 72.8 nCPM)
- MAPK13: (cell type enhanced, 315.8 nCPM)
- AACS (acetoacetyl-CoA synthetase): (cell type enhanced, 95.6 nCPM)
- LRRC26: (cell type enhanced, 112.7 nCPM)
- SLC50A1: (cell type enhanced, 557.7 nCPM)
- TC2N: (cell type enhanced, 103.7 nCPM)
- CLN3: (cell type enhanced, 9.0 nCPM)
- SP110: (cell type enhanced, 238.0 nCPM)
- TEAD2: (cell type enhanced, 42.0 nCPM)
- MIIP: (cell type enhanced, 201.0 nCPM)
- KLF15: (cell type enhanced, 88.5 nCPM)
- KLK8: (cell type enhanced, 19.7 nCPM)
- MSMO1: (cell type enhanced, 817.4 nCPM)
- FAM174A: (cell type enhanced, 245.1 nCPM)
- CNDP2: (cell type enhanced, 359.9 nCPM)
- RAI14: (cell type enhanced, 356.7 nCPM)
- FASN: (cell type enriched, 3382.5 nCPM)
- PAIP2B: (cell type enhanced, 101.5 nCPM)
- SAMD10: (cell type enhanced, 12.9 nCPM)
- G0S2: (cell type enhanced, 3431.4 nCPM)
- GABRP: (cell type enhanced, 118.5 nCPM)
- IRX2 (iroquois homeobox 2): (cell type enhanced, 798.3 nCPM)
- TTC23L: (cell type enhanced, 240.0 nCPM)
- EHF: (cell type enhanced, 972.0 nCPM)
- ENSG00000273088: (cell type enhanced, 27.0 nCPM)
- MLX: (cell type enhanced, 179.5 nCPM)
- ADRB2: (cell type enhanced, 230.8 nCPM)
- SLC9A5: (cell type enhanced, 17.3 nCPM)
- CHRDL2: (cell type enriched, 2089.6 nCPM)
- C2CD4B (C2 calcium dependent domain containing 4B): (cell type enhanced, 133.5 nCPM)
- C2CD4D: (cell type enhanced, 7.9 nCPM)
- PTHLH: (group enriched, 423.4 nCPM)
- STX19: (cell type enhanced, 57.8 nCPM)
- GALK1: (cell type enhanced, 105.0 nCPM)
- RFNG: (cell type enhanced, 70.5 nCPM)
- C1orf167: (cell type enhanced, 24.2 nCPM)
- CBX4: (cell type enhanced, 232.5 nCPM)
- IER2: (cell type enhanced, 2353.5 nCPM)
- GCDH: (cell type enhanced, 74.1 nCPM)
- SERINC2 (serine incorporator 2): (cell type enhanced, 887.9 nCPM)
- FIBCD1 (fibrinogen C domain containing 1): (cell type enhanced, 9.2 nCPM)
- PIGR: (cell type enhanced, 1662.6 nCPM)
- STOML1: (cell type enhanced, 23.4 nCPM)
- ELMO3: (cell type enhanced, 97.3 nCPM)
- SDC2 (syndecan 2): (cell type enhanced, 359.1 nCPM)
- CCL28: (cell type enhanced, 566.7 nCPM)
- NUCB2: (cell type enhanced, 804.5 nCPM)
- PLA2G3: (cell type enhanced, 106.5 nCPM)
- RALGDS: (cell type enhanced, 142.0 nCPM)
- LRATD2: (cell type enhanced, 139.9 nCPM)

Gene class: Elevated expression in Breast lactating cells (cell type)
